Transcription factor: Kdm5 (Lysine demethylase 5)
Species: Drosophila melanogaster
Database: TransmiR v3, ChIP-seq

Level 1: binding at a predicted promoter (159):
dme-bantam, dme-let-7, dme-mir-1, dme-mir-100, dme-mir-1001, dme-mir-1003, dme-mir-1005, dme-mir-1006, dme-mir-1007, dme-mir-1008, dme-mir-1009, dme-mir-1010, dme-mir-1012, dme-mir-1013, dme-mir-1015, dme-mir-1016, dme-mir-10404, dme-mir-11, dme-mir-11182, dme-mir-12, dme-mir-125, dme-mir-13b-2, dme-mir-14, dme-mir-184, dme-mir-190,
dme-mir-193, dme-mir-2279, dme-mir-2281, dme-mir-2282, dme-mir-2283, dme-mir-2489, dme-mir-2492, dme-mir-2493, dme-mir-2494, dme-mir-2495, dme-mir-2496, dme-mir-2497, dme-mir-2498, dme-mir-2500, dme-mir-2501, dme-mir-252, dme-mir-2535b, dme-mir-275, dme-mir-276a, dme-mir-277, dme-mir-278, dme-mir-279, dme-mir-281-1, dme-mir-281-2, dme-mir-282,
dme-mir-283, dme-mir-284, dme-mir-2a-1, dme-mir-2a-2, dme-mir-2b-1, dme-mir-2b-2, dme-mir-303, dme-mir-304, dme-mir-305, dme-mir-306, dme-mir-307a, dme-mir-308, dme-mir-310, dme-mir-311, dme-mir-312, dme-mir-313, dme-mir-318, dme-mir-31a, dme-mir-33, dme-mir-34, dme-mir-3641, dme-mir-3642, dme-mir-3643, dme-mir-3644, dme-mir-3645,
dme-mir-375, dme-mir-4910, dme-mir-4911, dme-mir-4912, dme-mir-4913, dme-mir-4914, dme-mir-4915, dme-mir-4917, dme-mir-4918, dme-mir-4919, dme-mir-4940, dme-mir-4942, dme-mir-4943, dme-mir-4944, dme-mir-4946, dme-mir-4948, dme-mir-4949, dme-mir-4951, dme-mir-4952, dme-mir-4953, dme-mir-4954, dme-mir-4955, dme-mir-4956, dme-mir-4957, dme-mir-4958,
dme-mir-4960, dme-mir-4961, dme-mir-4962, dme-mir-4964, dme-mir-4965, dme-mir-4967, dme-mir-4968, dme-mir-4969, dme-mir-4970, dme-mir-4971, dme-mir-4972, dme-mir-4974, dme-mir-4975, dme-mir-4977, dme-mir-4978, dme-mir-4980, dme-mir-4981, dme-mir-4984, dme-mir-4987, dme-mir-7, dme-mir-79, dme-mir-8, dme-mir-87, dme-mir-929, dme-mir-92a,
dme-mir-92b, dme-mir-9370, dme-mir-9371, dme-mir-9372, dme-mir-9373, dme-mir-9374, dme-mir-9375, dme-mir-9377, dme-mir-9378, dme-mir-9379, dme-mir-9380, dme-mir-9382, dme-mir-9383, dme-mir-9384, dme-mir-954, dme-mir-956, dme-mir-965, dme-mir-966, dme-mir-967, dme-mir-970, dme-mir-980, dme-mir-982, dme-mir-986, dme-mir-988, dme-mir-991,
dme-mir-992, dme-mir-994, dme-mir-995, dme-mir-996, dme-mir-998, dme-mir-999, dme-mir-9a, dme-mir-9b, dme-mir-9c
